Organism: Drosophila melanogaster
Source: Alliance of Genome Resources curated wild-type expression

Genes expressed here (1):
- Or49a (Odorant receptor 49a): (larval stage, in situ reporter) PMID:19502424

Structure: larval antennal lobe glomerulus 49a
Glomerulus 49a is located in the larval antennal lobe (LAL), ventromedially to glomeruli 63a and 33a, and dorsal to glomerulus 82a. It is innervated by an axon from the larval olfactory receptor neuron Or49a (Masuda-Nakagawa et al., 2009).
Identifier: FBbt:00100412
Parent terms: is a embryonic/larval antennal lobe glomerulus
